GO term: membrane protein proteolysis
Species: Schizosaccharomyces pombe
Database: Gene Ontology annotations
Description: The proteolytic cleavage of a transmembrane protein leading to the release of its intracellular or ecto-domains.
Identifier: GO:0033619
Parent terms: is a proteolysis
Aspect: biological process
Evidence codes: IBA biological aspect of ancestor

Genes annotated directly (1):
- ypf1 (aspartic endopeptidase Ypf1): involved in, IBA
